# Notch signaling pathway

Organism: Macaca mulatta
Source: Gene Ontology annotations
Aspect: biological process
Evidence codes: IBA biological aspect of ancestor; IEA electronic annotation; ISS sequence or structural similarity

The series of molecular signals initiated by an extracellular ligand binding to the receptor Notch on the surface of a target cell, and ending with the regulation of a downstream cellular process, e.g. transcription.

Genes annotated directly (1):
- GMDS (GDP-mannose 4,6-dehydratase): involved in, ISS

Genes annotated directly: involved in, IEA (25):
MAML3, MAML2, HOXD3, POFUT1, JAG2, NOTCH3, NOTCH2, NOTCH4, RITA1, SNAI1, SIX1, ASCL1, DTX3, CFAP58, ZNF423, DTX4, MAML1, JAG1, SNAI2, NRARP, ADAM10, MECP2, DTX3L, GNPTAB, IL17A

Genes annotated directly: involved in, IEA; IBA (4):
APH1B DTX2 NOTCH1 RBPJ

Genes annotated directly: involved in, IBA; IEA (10):
- APH1A (aph-1 homolog A, gamma-secretase subunit)
- DLL1 (delta like canonical Notch ligand 1)
- HES5 (hes family bHLH transcription factor 5)
- HEYL (hes related family bHLH transcription factor with YRPW motif like)
- HEY1 (hes related family bHLH transcription factor with YRPW motif 1)
- DLL4 (delta like canonical Notch ligand 4)
- DLL3 (delta like canonical Notch ligand 3)
- HES1 (hes family bHLH transcription factor 1)
- HEY2 (hes related family bHLH transcription factor with YRPW motif 2)
- DTX1 (deltex E3 ubiquitin ligase 1)

Genes annotated directly: involved in, IBA (8):
- ADAM17 (ADAM metallopeptidase domain 17)
- BCL7A (BAF chromatin remodeling complex subunit BCL7A)
- HELT (helt bHLH transcription factor)
- MIB1 (MIB E3 ubiquitin protein ligase 1)
- PSEN1 (presenilin 1)
- PSEN2 (presenilin 2)
- SORBS2 (sorbin and SH3 domain containing 2)
- SUSD5 (sushi domain containing 5)

Identifier: GO:0007219
Synonyms: N signaling pathway; N signalling pathway; Notch receptor signaling pathway; Notch receptor signalling pathway; Notch signalling pathway; Notch-receptor signaling pathway
Parent terms: is a cell surface receptor signaling pathway
Child terms with annotated genes: positive regulation of transcription of Notch receptor target (4); Notch receptor processing, ligand-dependent (1); Notch signaling pathway involved in arterial endothelial cell fate commitment (1)
